abnormality of the vasculature of the conjunctiva
Homo sapiens, Harmonizome dataset HPO Gene-Disease Associations

Any abnormality of the blood vessels of the conjunctiva. (Human Phenotype Ontology, HP_0008054)

Link: http://compbio.charite.de/hpoweb/showterm?id=HP:0008054
Set type: phenotype
Association: gene-phenotype associations by mapping disease genes to disease phenotypes
Measurement: association by data aggregation

Genes (13):
ACVRL1, ATM, CTSA, ENG, FUCA1, GDF2, GLA, GNAQ, MANBA, MASP1, PCNA, SETX, SMAD4
